developmental and epileptic encephalopathy 96
Drosophila melanogaster, Alliance of Genome Resources disease annotations

A developmental and epileptic encephalopathy characterized by onset of seizures in the first days or weeks of life that has material basis in heterozygous mutation in the NSF gene on chromosome 17q21.

Identifier: DOID:0070377
Synonyms: DEE96
Parent terms: is a autosomal dominant disease; is a developmental and epileptic encephalopathy
Evidence codes: IEA electronic annotation

Associated genes (2):
- CG31495 (uncharacterized protein): implicated via orthology, IEA based on NSF (Hsa)
- comt (comatose): implicated via orthology, IEA based on NSF (Hsa)
